# CBFA2T3 (CBFA2/RUNX1 partner transcriptional co-repressor 3) (part 3 of 4)

Organism: Homo sapiens
Source: GTRD 20.06
Method: at least one ChIP-seq meta-cluster of the factor in the promoter, -1000 to +100 bp from the transcription start site

Bound genes, continued:
HCST HDAC1 HDAC11 HDAC11-AS1 HDAC2 HDAC4 HDAC4-AS1 HDAC5 HDAC6 HDAC7 HDDC2 HDDC3 HDGF HDGFL2 HDHD2 HDHD5 HDHD5-AS1 HDLBP HEATR5A HEATR5A-DT HEATR5B HEBP1 HEBP2 HECTD1 HECTD2
HECTD3 HECTD4 HECW2 HEIH HELQ HELZ2 HEMGN HEMK1 HEMK2 HENMT1 HEPH HERC1 HERC2 HERC2P2 HERC2P9 HERC3 HERC4 HERC5 HES1 HES2 HEXA HEXA-AS1 HEXIM1 HEXIM2 HGD
HGH1 HGS HGSNAT HHAT HHEX HHIP HHIPL2 HIBADH HIBCH HIF1A-AS3 HIF1AN HIGD1A HIGD2A HIKESHI HILPDA HILPDA-AS1 HINFP HINT1 HINT2 HINT3 HIP1 HIPK3 HIRA HIRIP3 HISLA
HIVEP2 HIVEP3 HJURP HJV HK1 HK3 HKDC1 HLA-A HLA-DMA HLCS HLTF HLTF-AS1 HLX HM13 HM13-AS1 HM13-IT1 HMBOX1 HMBS HMG20B HMGA2-AS1 HMGB1 HMGB1P30 HMGB1P31 HMGB1P7 HMGB2
HMGB3P22 HMGB3P4 HMGCL HMGCR HMGCS1 HMGN1 HMGN1P32 HMGN2 HMGN3 HMGN4 HMGXB3 HMOX2 HMX3 HNF4A HNRNPA0 HNRNPA1 HNRNPA1P23 HNRNPA1P49 HNRNPA2B1 HNRNPA3 HNRNPC HNRNPCL1 HNRNPD HNRNPF HNRNPH1
HNRNPH2 HNRNPH3 HNRNPK HNRNPL HNRNPLL HNRNPM HNRNPR HNRNPU HNRNPUL1 HNRNPUL2 HNRNPUL2-BSCL2 HOMER1 HOMER2 HOMEZ HOOK2 HOXA-AS3 HOXA13 HOXA3 HOXA5 HOXB-AS4 HOXB13 HOXB7 HOXB9 HOXC4 HOXC9
HPCAL1 HPD HPF1 HPN HPS1 HPS4 HPS5 HPS6 HRGP2 HRH2 HRK HROB HS1BP3 HS3ST2 HS3ST3B1 HS6ST1 HSBP1 HSBP1L1 HSCB HSD11B1-AS1 HSD11B1L HSD17B10 HSD17B11 HSD17B12 HSD17B14
HSD17B4 HSD17B6 HSD3BP2 HSF1 HSF2BP HSH2D HSP90AA1 HSP90AB1 HSP90B1 HSPA13 HSPA14 HSPA1A HSPA1B HSPA1L HSPA4 HSPA4L HSPA8 HSPA9 HSPB1 HSPB2 HSPB6 HSPB9 HSPBP1 HSPD1 HSPE1
HSPE1-MOB4 HSPG2 HSPH1 HTATSF1 HTD2 HTR7P1 HTRA2 HTRA4 HTT HTT-AS HUS1 HUWE1 HVCN1 HYAL2 HYAL3 HYCC1 HYCC2 HYI HYI-AS1 HYLS1 HYOU1 HYPK IARS1 IARS2 IBA57
IBA57-DT IBTK ICAM1 ICAM2 ICAM3 ICAM4 ICE1 ICE2 ICMT ICMT-DT ID1 ID2 ID2-AS1 ID3 IDE IDH1 IDH1-AS1 IDH3A IDH3B IDH3G IDI1 IDS IER2 IER5 IFFO1
IFI16 IFI27L1 IFI30 IFI35 IFIH1 IFIT1B IFIT2 IFITM2 IFNA16 IFNA2 IFNAR1 IFNAR2 IFNAR2-IL10RB IFNGR1 IFNGR2 IFRD1 IFRD2 IFT122 IFT140 IFT20 IFT25 IFT27 IFT38 IFT46 IFT52
IFT54 IFT74 IFT74-AS1 IFT80 IFT81 IGF1 IGF1R IGF2BP2 IGF2BP3 IGFBP7 IGFL2-AS1 IGFLR1 IGHMBP2 IGKC IGLC7 IGLV1-36 IGLV1-40 IGLV11-55 IGLV2-33 IGLV5-45 IGLV6-57 IGLV7-46 IGLVV-66 IKBIP IKBKB
IKBKB-DT IKBKE IKZF1 IKZF4 IKZF5 IL10 IL10RA IL10RB IL12A IL13RA1 IL16 IL17RE IL18RAP IL19 IL1B IL1R1 IL1RN IL21R IL23A IL2RB IL2RG IL3RA IL4 IL40 IL4I1
IL4R IL5 IL5RA IL6R IL6R-AS1 IL9R ILF2 ILF3 ILF3-DT ILK ILKAP IMMP1L IMMP2L IMMT IMP3 IMP4 IMPA2 IMPDH1 IMPDH2 INAFM1 INAVA INCENP ING1 ING4 ING5
INHA INHBE INKA1 INKA2 INKA2-AS1 INO80B INO80B-WBP1 INO80C INO80E INPP1 INPP4B INPP5A INPP5B INPP5D INPP5F INPP5K INPPL1 INSIG1 INSIG1-DT INSIG2 INSR INTS1 INTS10 INTS12 INTS14
INTS3 INTS4 INTS6 INTS6-AS1 INTS7 INTS9 INVS IP6K1 IP6K2 IPO11 IPO13 IPO4 IPO5 IPO9 IPO9-AS1 IPPK IQCB1 IQCC IQCE IQCF2 IQCF3 IQCF4P IQCH IQCH-AS1 IQCK-AS1
IQCN IQGAP2 IQGAP3 IQSEC1 IQSEC3 IQUB IRAK1 IRAK3 IRAK4 IREB2 IRF1 IRF2BP1 IRF2BPL IRF3 IRF5 IRF7 IRF8 IRF9 IRGC IRGM IRGQ IRX5 ISCA2 ISCU ISG15
ISG20 ISG20L2 ISM1 ISOC2 IST1 ISYNA1 ITCH ITFG1 ITFG2-AS1 ITGA2B ITGA4 ITGA5 ITGA7 ITGA9-AS1 ITGAL ITGAM ITGAX ITGB1 ITGB1BP1 ITGB2 ITGB2-AS1 ITGB3 ITGB3BP ITGB4 ITGB5
ITGB7 ITIH4 ITIH4-AS1 ITLN1 ITM2A ITM2BP1 ITPKA ITPKB-IT1 ITPKC ITPR1 ITPR1-DT ITPR2 ITPRIP ITPRIPL2 ITSN1 IVNS1ABP IWS1 IZUMO4 JADE1 JADE2 JAGN1 JAK1 JAK2 JAK3 JAML
JARID2 JAZF1 JMJD1C JMJD6 JMJD8 JOSD1 JOSD2 JPT1 JPT2 JPX JUN JUND JUP KANK1 KANK2 KANK3 KANSL1 KANSL1-AS1 KANSL1L KANSL2 KANSL3 KASH5 KAT2A KAT5 KAT6B
KAT7 KATNA1 KATNB1 KATNBL1 KATNIP KAZALD1 KAZALD1-DT KAZN KBTBD11-OT1 KBTBD2 KBTBD4 KBTBD6 KBTBD6-DT KBTBD7 KBTBD8 KCNAB2 KCND3-IT1 KCNE1 KCNH2 KCNIP1 KCNIP2 KCNIP2-AS1 KCNJ10 KCNJ11 KCNJ15
KCNJ2 KCNJ2-AS1 KCNJ5-AS1 KCNK1 KCNK17 KCNK5 KCNK6 KCNN3 KCNN4 KCNQ1 KCNRG KCNT1 KCP KCTD10 KCTD13 KCTD15 KCTD16 KCTD18 KCTD2 KCTD21 KCTD21-AS1 KCTD5 KCTD6 KCTD7 KCTD9
KDM1A KDM2A KDM3A KDM3B KDM4A KDM4B KDM4C KDM4D KDM6A KDM7A KDM7A-DT KDM8 KDSR KDSR-DT KEAP1 KEL KHDC4 KHDRBS1 KHSRP KIAA0232 KIAA0319 KIAA0319L KIAA0586 KIAA0753 KIAA0930
KIAA1143 KIAA1191 KIAA1586 KIAA1614 KIDINS220 KIF11 KIF14 KIF15 KIF16B KIF18A KIF1B KIF20A KIF22 KIF23 KIF23-AS1 KIF27 KIF2A KIF2C KIF3B KIF5B KIF5C KIF9 KIFAP3 KIFBP KIFC1
KIFC2 KIFC3 KIN KIR3DP1 KIRREL2 KIZ KLC2 KLC4 KLF1 KLF10 KLF13 KLF16 KLF2 KLF2-DT KLF6 KLF7 KLHDC10 KLHDC3 KLHDC4 KLHDC8A KLHDC8B KLHDC9 KLHL11 KLHL12 KLHL18
KLHL20 KLHL21 KLHL22 KLHL25 KLHL26 KLHL27 KLHL28 KLHL6 KLHL7 KLHL8 KLK1 KLK10 KLKP1 KLRC1 KLRF1 KLRG1 KLRK1 KLRK1-AS1 KMT2A KMT2B KMT2C KMT2D KMT5A KMT5B KMT5C
KNL1 KNTC1 KPNA2 KPNA3 KPNA4 KPNA4P1 KPNA6 KPNB1 KPNB1-DT KRABD1-AS1 KRABD3 KRABD4 KRAS KRI1 KRR1 KRT15 KRT17 KRT17P6 KRT7 KRT77 KRT8 KRT80 KRT8P46 KRTAP10-4 KRTAP12-1
KRTAP16-1 KRTAP19-2 KRTAP2-4 KRTAP29-1 KRTCAP2 KRTCAP3 KRTDAP KSR1 KTN1 KXD1 KYAT1 KYAT3 L3MBTL1 L3MBTL3 LACC1 LACTB LACTB2-AS1 LAIR1 LAMA2 LAMA4 LAMA5 LAMB1 LAMB3 LAMB4 LAMC2
LAMP1 LAMTOR1 LAMTOR2 LAMTOR4 LAMTOR5 LAMTOR5-AS1 LANCL1 LAP3 LAPTM4A LARP1 LARP4 LARP4B LARP7 LARS1 LAS1L LASP1NB LAT LAT2 LATS1 LAX1 LBH LBHD1 LBR LBX2 LBX2-AS1
LCA5L LCE1E LCE3A LCK LCMT1 LCMT1-AS1 LCN1P1 LCN6 LCOR LCORL LCP1 LDAH LDB1 LDC1P LDHA LDLRAD3 LDLRAD4 LDLRAP1 LEAP2 LEKR1 LEMD2 LEMD3 LENG1 LENG8 LENG8-AS1
LENG9 LEO1 LEPR LEPROT LETM1 LFNG LGALS1 LGALS12 LGALS2 LGALS3 LGALS8 LGALS8-AS1 LGI3 LGR5 LGR6 LHFPL1 LHX2 LHX6 LIAS LIAT1 LIF-AS2 LIFR LIG1 LIG3 LILRA1
LILRA2 LILRA4 LILRP2 LIMA1 LIMCH1 LIMD1 LIMD2 LIMK1 LIMK2 LIMS2 LIN37 LIN54 LIN7C LIN9 LINC-PINT LINC00051 LINC00114 LINC00273 LINC00304 LINC00308 LINC00327 LINC00457 LINC00471 LINC00520 LINC00635
LINC00656 LINC00662 LINC00690 LINC00710 LINC00877 LINC00881 LINC00886 LINC00910 LINC00926 LINC00927 LINC00933 LINC00957 LINC00958 LINC00964 LINC01003 LINC01011 LINC01016 LINC01029 LINC01101 LINC01126 LINC01132 LINC01144 LINC01169 LINC01215 LINC01234
LINC01267 LINC01270 LINC01275 LINC01293 LINC01300 LINC01305 LINC01332 LINC01347 LINC01348 LINC01353 LINC01366 LINC01398 LINC01409 LINC01410 LINC01414 LINC01425 LINC01431 LINC01433 LINC01451 LINC01465 LINC01485 LINC01497 LINC01504 LINC01516 LINC01531
LINC01537 LINC01547 LINC01562 LINC01565 LINC01572 LINC01585 LINC01635 LINC01679 LINC01687 LINC01748 LINC01770 LINC01778 LINC01779 LINC01825 LINC01844 LINC01888 LINC01929 LINC01960 LINC01972 LINC01979 LINC02014 LINC02018 LINC02026 LINC02028 LINC02029
LINC02043 LINC02052 LINC02072 LINC02090 LINC02124 LINC02139 LINC02159 LINC02210 LINC02218 LINC02226 LINC02236 LINC02243 LINC02266 LINC02284 LINC02285 LINC02288 LINC02321 LINC02352 LINC02367 LINC02377 LINC02391 LINC02439 LINC02453 LINC02470 LINC02481
LINC02482 LINC02493 LINC02517 LINC02518 LINC02522 LINC02537 LINC02560 LINC02569 LINC02579 LINC02608 LINC02611 LINC02613 LINC02614 LINC02615 LINC02658 LINC02683 LINC02703 LINC02709 LINC02710 LINC02722 LINC02724 LINC02731 LINC02734 LINC02739 LINC02772
LINC02777 LINC02831 LINC02843 LINC02846 LINC02862 LINC02863 LINC02870 LINC02875 LINC02882 LINC02901 LINC02980 LINC02987 LINC03014 LINC03015 LINC03016 LINC03023 LINC03033 LINC03040 LINC03099 LINC03102 LINC03140 LINC03146 LINC03227 LINS1 LIPE
LIPT1 LIPT2 LIPT2-AS1 LITAF LIX1L LIX1L-AS1 LL0XNC01-250H12.3 LMAN1L LMAN2 LMAN2L LMBR1 LMBRD2 LMCD1 LMF1 LMF2 LMLN LMNA LMNB1 LMNB1-DT LMNB2 LMNTD2 LMO1 LMO2 LMO7 LMO7-AS1
LMTK2 LMTK3 LNC-LBCS LNCATV LNCMB1 LNCOC1 LNPEP LNX2 LOC100128362 LOC100129344 LOC100129844 LOC100129923 LOC100130268 LOC100130357 LOC100287148 LOC100287290 LOC100288637 LOC100289230 LOC100418723 LOC100419562 LOC100420385 LOC100420580 LOC100421173 LOC100422399 LOC100422418
LOC100422549 LOC100506235 LOC100631243 LOC100652758 LOC100996437 LOC100996792 LOC101926907 LOC101927018 LOC101927143 LOC101927413 LOC101927557 LOC101927572 LOC101927588 LOC101927687 LOC101927702 LOC101927727 LOC101927993 LOC101928053 LOC101928389 LOC101928525 LOC101928748 LOC101928894 LOC101928924 LOC101929408 LOC101929494
LOC101929566 LOC101929609 LOC101929657 LOC101929698 LOC102546299 LOC102723324 LOC102723544 LOC102723701 LOC102724220 LOC102724877 LOC105369167 LOC105369187 LOC105369728 LOC105369908 LOC105370047 LOC105370061 LOC105370489 LOC105370532 LOC105370777 LOC105370792 LOC105370921 LOC105370969 LOC105371083 LOC105371240 LOC105371430
LOC105371508 LOC105371574 LOC105371773 LOC105371856 LOC105372126 LOC105372165 LOC105372295 LOC105372424 LOC105372430 LOC105372480 LOC105372710 LOC105372738 LOC105373346 LOC105373418 LOC105373496 LOC105373888 LOC105374042 LOC105375743 LOC105375924 LOC105376060 LOC105376412 LOC105376892 LOC105376944 LOC105379327 LOC107984827
LOC107984851 LOC107984948 LOC107985020 LOC107985532 LOC112267992 LOC112268032 LOC122455340 LOC122526780 LOC124900179 LOC124900184 LOC124900185 LOC124900193 LOC124900228 LOC124900229 LOC124900246 LOC124900256 LOC124900264 LOC124900275 LOC124900297 LOC124900311 LOC124900323 LOC124900339 LOC124900367 LOC124900370 LOC124900414
LOC124900430 LOC124900476 LOC124900558 LOC124901355 LOC124901405 LOC124901409 LOC124901449 LOC124902076 LOC124902108 LOC124902280 LOC124902333 LOC124902629 LOC124902923 LOC124903037 LOC124903670 LOC124903852 LOC124904143 LOC124904478 LOC124904522 LOC124904546 LOC124904631 LOC124904642 LOC124904686 LOC124904687 LOC124904795
LOC124904890 LOC124904963 LOC124904972 LOC124904986 LOC124905170 LOC124906209 LOC124906346 LOC124906348 LOC124906379 LOC124906712 LOC124907725 LOC124907878 LOC124909446 LOC127814295 LOC196469 LOC284788 LOC317727 LOC388282 LOC441179 LOC613206 LOC729732 LOC730098 LOC93429 LOH12CR2 LONP1
LONRF3 LOXL2-AS1 LOXL3 LPAR5 LPCAT1 LPCAT3 LPGAT1 LPGAT1-AS1 LPIN2 LPO LPP-AS2 LPXN LRATD1 LRBA LRCH1 LRCH4 LRFN4 LRG1 LRGUK LRIF1 LRIG2 LRIG2-DT LRMDA LRP1-AS LRP10
LRP11-AS1 LRP2 LRP3 LRP4-AS1 LRPPRC LRR1 LRRC1 LRRC14 LRRC17 LRRC2-AS1 LRRC20 LRRC23 LRRC27 LRRC28 LRRC37A16P LRRC37A3 LRRC37B LRRC40 LRRC42 LRRC46 LRRC47 LRRC51 LRRC58 LRRC59 LRRC61
LRRC63 LRRC71 LRRC74B LRRC77P LRRC8A LRRC8C LRRC8C-DT LRRC8D LRRCC1 LRRK2 LRRN1 LRSAM1 LRTM1 LRWD1 LSG1 LSM1 LSM11 LSM12 LSM14A LSM2 LSM4 LSM5 LSM6 LSM7 LSM8
LSMEM1 LSP1 LSS LST1 LTA4H LTAP1 LTB LTB4R LTBP1 LTBP2 LTBP3 LTBP4 LTC4S LTF LTN1 LTO1 LTV1 LUC7L2 LUC7L3 LUCAT1 LUZP1 LXN LY6G6F LY6G6F-LY6G6D LY6S-AS1
LY86 LYAR LYG2 LYL1 LYN LYPD3 LYPD6B LYPLA1 LYPLAL1 LYRM1 LYRM2 LYRM4 LYRM7 LYSMD1 LYSMD3 LZIC LZTFL1 LZTR1 LZTS2 M1AP M6PR MACF1 MACO1 MAD1L1 MAD2L1BP
MAD2L2 MADCAM1 MADD MAF1 MAFG MAFG-AS1 MAFK MAGED2 MAGOH MAGOH-DT MAGOHB MAGT1 MAIP1 MAJIN MAK16 MALAT1 MALRD1-AS1 MALSU1 MALT1 MAML1 MAMSTR MAN1A2 MAN1B1 MAN1B1-DT MAN1C1
MAN2A1 MAN2A2 MAN2B1 MAN2C1 MANEA MANEA-DT MANEAL MANEALP1 MANF MAOA MAP1A MAP1LC3B MAP1LC3B2 MAP2K1 MAP2K2 MAP2K3 MAP2K7 MAP3K11 MAP3K12 MAP3K13 MAP3K14 MAP3K3 MAP3K5 MAP3K6 MAP3K7
MAP3K7CL MAP3K8 MAP4 MAP4K1 MAP4K2 MAP4K3 MAP4K3-DT MAP4K4 MAP7D1 MAPDA MAPK10 MAPK13 MAPK14 MAPK1IP1L MAPK6 MAPK6-DT MAPK7 MAPK8IP2 MAPK8IP3 MAPK9 MAPKAP1 MAPKAPK3 MAPKAPK5 MAPKAPK5-AS1 MAPKBP1
MAPRE1 MAPRE2 MARCHF2 MARCHF5 MARCHF6 MARCHF6-DT MARCHF7 MARCKS MARF1 MARK2 MARK3 MARK4 MARS1 MAS1 MAST2 MAST4 MASTL MAT2B MATCAP1 MATCAP2 MATN1 MATN1-AS1 MATR3 MAU2 MAVS
MAX MAZ MBD1 MBD2 MBD3 MBD4 MBD5 MBD6 MBLAC2 MBNL1 MBOAT4 MBOAT7 MBP MBTD1 MBTPS1 MC1R MCAM MCC MCCC1 MCCC2 MCEE MCEMP1 MCFD2 MCM2 MCM3
MCM3AP-AS1 MCM4 MCM5 MCM7 MCM8 MCM8-AS1 MCM9 MCOLN1 MCPH1 MCPH1-DT MCRIP1 MCRIP2 MCRS1 MCTP1 MCTP2 MCU MCUB MDC1 MDGA1 MDH1 MDH1B MDH2 MDM2 MDM4 MDN1
MDP1 ME1 MEA1 MEAK7 MECP2 MECR MED1 MED11 MED12L MED14 MED15 MED17 MED18 MED19 MED20 MED22 MED24 MED25 MED26 MED27 MED29 MED31 MED4 MED7 MED9
MEF2A MEF2C MEF2C-AS1 MEF2D MEGF8 MEGF9 MEIS1 MEIS2 MELTF MELTF-AS1 MEMO1 MEN1 MEPCE MESD METAP1 METAP1D Metazoa_SRP METRN METTL1 METTL13 METTL14 METTL14-DT METTL15 METTL16 METTL17
METTL21A METTL23 METTL25 METTL25B METTL26 METTL27 METTL2A METTL4 METTL6 METTL8 METTL9 MEX3B MEX3C MEX3D MFAP1 MFAP4 MFF MFF-DT MFN1 MFN2 MFNG MFSD1 MFSD11 MFSD12 MFSD8
MGAT1 MGAT2 MGAT4B MGC16275 MGME1 MGP MGRN1 MGST2 MGST3 MHENCR MIA2 MIA2-AS1 MIA3 MIATNB MIB1 MIB2 MICA-AS1 MICAL2 MICAL3 MICALL1 MICALL2 MICB MICOS10 MICOS10-DT MICOS13
MICU1 MICU2 MID1IP1 MIDEAS MIDN MIEF1 MIEF2 MIER1 MIF MIGA2 MIIP MILIP MILR1 MIMS1 MIMS2 MINCR MINDY1 MINDY2 MINDY2-DT MINK1 MINPP1 MIPEP MIPEPP3 MIR100HG MIR103A2
MIR1183 MIR1205 MIR1207 MIR1208 MIR1260A MIR1265 MIR1284 MIR1289-1 MIR1293 MIR1302-3 MIR130AHG MIR140 MIR142HG MIR148B MIR1538 MIR155HG MIR181A2HG MIR184 MIR193BHG MIR199B MIR205HG MIR210 MIR210HG MIR2113HG MIR223HG
MIR22HG MIR23A MIR27A MIR301B MIR3116-2 MIR3142HG MIR3154 MIR3163 MIR3178 MIR3180-5 MIR3181 MIR3188 MIR3190 MIR3202-2 MIR3613 MIR3659HG MIR3667HG MIR3678 MIR3681HG MIR378D2HG MIR3934 MIR3936HG MIR3942 MIR3945 MIR3972
MIR4252 MIR4257 MIR4258 MIR4276 MIR4312 MIR4422HG MIR4425 MIR4435-2HG MIR4437 MIR4439 MIR4441 MIR4449 MIR4453HG MIR4458HG MIR4479 MIR4487 MIR4505 MIR4512 MIR4513 MIR4515 MIR4530 MIR4645 MIR4659A MIR4659B MIR4665
MIR4674 MIR4690 MIR4692 MIR4706 MIR4708 MIR4710 MIR4727 MIR4729 MIR4733 MIR4734 MIR4736 MIR4754 MIR4757 MIR4766 MIR4795 MIR4999 MIR5087 MIR5091 MIR5188 MIR5194 MIR548AL MIR548C MIR548H2 MIR550A1 MIR550A2
MIR550A3 MIR550B1 MIR550B2 MIR5690 MIR5695 MIR5696 MIR5698 MIR5700 MIR571 MIR6069 MIR607 MIR6090 MIR638 MIR6739 MIR6790 MIR6799 MIR6813 MIR6853 MIR6880 MIR6882 MIR7-2 MIR7-3 MIR7-3HG MIR7155 MIR7156
MIR7845 MIR7849 MIR7850 MIR7973-1 MIR7976 MIR8078 MIR9-3HG MIR933 MIR942 MIRLET7I MIRLET7IHG MIS18A MISO1 MISP3 MITD1 MITF MIX23 MKKS MKLN1 MKNK1 MKNK2 MKRN1 MLANA MLC1 MLEC
MLF2 MLH1 MLH3 MLKL MLST8 MLX MMAB MMACHC MMADHC-DT MMD MMP15 MMP17 MMRN1 MMRN2 MMS19 MMS22L MMUT MND1 MNT MOB1A MOB3A MOB3B MOB3C MOB4 MOCS1
MOCS2 MOCS2-DT MOCS3 MOGAT2 MOGS MOK MON1A MORC2-AS1 MORC3 MORF4L1 MORF4L2 MORN1 MORN4 MOSPD2 MOSPD3 MOV10 MOV10L1 MPC1 MPC2 MPDU1 MPDU1-AS1 MPG MPHOSPH6 MPHOSPH8 MPI
MPIG6B MPND MPO MPP1 MPP7 MPPE1 MPRIP MPST MPV17 MPV17L2 MPZ MPZL1 MRAP MRC2 MRFAP1 MRFAP1L2 MRLN MRM1 MRM2 MRM3 MRNIP MRNIP-DT MROH1 MROH8 MRPL1
MRPL10 MRPL11 MRPL12 MRPL14 MRPL15 MRPL17 MRPL18 MRPL2 MRPL20-AS1 MRPL21 MRPL24 MRPL30 MRPL32 MRPL34 MRPL36 MRPL37 MRPL38 MRPL4 MRPL40 MRPL42 MRPL42P6 MRPL45 MRPL46 MRPL47 MRPL49
MRPL50 MRPL51 MRPL53 MRPL54 MRPL55 MRPL57 MRPL9 MRPS11 MRPS12 MRPS14 MRPS15 MRPS17 MRPS17P1 MRPS18A MRPS18B MRPS18C MRPS23 MRPS24 MRPS25 MRPS26 MRPS27 MRPS28 MRPS30 MRPS30-DT MRPS31
MRPS31P5 MRPS33 MRPS35 MRPS5 MRPS6 MRPS7 MRPS9 MRRF MRS2 MRTFA MS4A14 MS4A3 MS4A4A MS4A6A MS4A7 MSANTD1 MSANTD2 MSANTD2-AS1 MSH2 MSH3 MSH5 MSH5-SAPCD1 MSH6 MSI2 MSL2
MSL3 MSLNL MSMO1 MSMP MSN MSRA MSRB1 MST1 MST1R MSX1 MT-CYB MT-ND6 MT-RNR1 MT-RNR2 MT-TE MT-TF MT-TV MT1X MTA2 MTCH1 MTCH2 MTCH2P3 MTCO1P5 MTCO2P2 MTCO3P2
MTCP1 MTCYBP14 MTCYBP35 MTDH MTERF3 MTF1 MTF2 MTFMT MTFR1L MTFR2 MTG2 MTHFD1 MTHFD1L MTHFD2 MTHFD2P7 MTHFR MTHFSD MTLN MTM1 MTMR1 MTMR12 MTMR14 MTMR4 MTMR9 MTNAP1
MTND1P36 MTND2P28 MTND5P27 MTND5P33 MTO1 MTOR MTPN MTR MTRES1 MTRF1 MTSS1 MTSS2 MTTP MTURN MTUS1 MTX3 MUC1 MUC16 MUCL3 MUL1 MUS81 MUTYH MVB12A MVK MVP
MX1 MX2 MXD1 MXD3 MXD4 MXI1 MYADM MYB MYBBP1A MYBL1 MYBPC1 MYBPC2 MYBPH MYBPHL MYC MYCBP MYCBP2 MYCL MYDGF MYEOV MYG1 MYH7B MYH9 MYH9-DT MYL11
MYL12-AS1 MYL12A MYL12B MYL4 MYL5 MYL6 MYL6B MYL6B-AS1 MYLIP MYLK MYLK3 MYO18A MYO18B MYO1A MYO1B MYO1C MYO1G MYO1H MYO3B-AS1 MYO5B MYO5C MYO9A MYO9B MYOCOS MYOM2
MYORG MYPOP MYRF MYRFL MYSM1 MZB1 MZF1 MZT1 MZT2A MZT2B N4BP1 NAA15 NAA16 NAA35 NAA38 NAA40 NAA50 NAA60 NAA80 NAB2 NABP1 NACA NACC1 NADK NAE1
NAF1 NAGA NAGK NAGPA-AS1 NAIF1 NALT1 NAMPT NAMPT-AS1 NANOS3 NAP1L1 NAP1L5 NAP1L5P1 NAPA NAPB NAPEPLD NAPG NAPRT NAPSB NARF NARF-AS2 NARS1 NASP NAT10 NAV1 NBEAL1
NBEAL2 NBEAP2 NBN NBPF1 NBPF11 NBPF12 NBR1 NBR2 NCALD NCAPD3 NCAPG NCAPG2 NCAPH NCAPH2 NCBP2 NCBP2AS2 NCBP3 NCF2 NCF4 NCF4-AS1 NCK1 NCK1-DT NCKAP1 NCKAP5L NCKIPSD
NCLN NCOA1 NCOA2 NCOA3 NCOA4 NCOA5 NCOA7 NCOR1 NCOR2 NCR1 NCR3LG1 NDC1 NDC80 NDEL1 NDFIP1 NDFIP2 NDFIP2-AS1 NDRG2 NDRG3 NDST1 NDST2 NDST3 NDUFA11 NDUFA12 NDUFA3
NDUFA5 NDUFA5P3 NDUFA6 NDUFA6-DT NDUFA7 NDUFA8P1 NDUFA9 NDUFAB1 NDUFAF1 NDUFAF3 NDUFAF6 NDUFAF8 NDUFB1 NDUFB10 NDUFB2 NDUFB3 NDUFB4 NDUFB4P3 NDUFB5 NDUFB7 NDUFB9 NDUFC1 NDUFC2 NDUFS3 NDUFS5
NDUFS6 NDUFS7 NDUFV1 NDUFV1-DT NDUFV2-AS1 NDUFV3 NEAT1 NEB NECAB2 NECAB3 NECAP2 NECTIN1 NECTIN2 NEDD4L NEDD9 NEIL1 NEIL2 NEIL3 NEK1 NEK10 NEK11 NEK2 NEK2-DT NEK3 NEK4
NEK5 NEK6 NEK9 NELFA NELFB NELFCD NEMP1 NEMP2 NEMP2-DT NENF NEU1 NEURL4 NEUROD4 NF1 NF1P12 NF2 NFAM1 NFAT5 NFATC1 NFATC3 NFATC4 NFE2 NFE2L1 NFE2L1-DT NFE2L2
NFE2L3 NFE4 NFIA-AS1 NFIB NFIX NFKB2 NFKBIA NFKBIB NFKBID NFKBIE NFKBIL1 NFKBIZ NFU1 NFX1 NFXL1 NFYA NFYC NGF-AS1 NGFR NGLY1 NHEJ1 NHERF1 NHERF2 NHLRC4 NHP2
NHSL1 NIBAN1 NIBAN2 NIBAN3 NICN1 NIF3L1 NIFK-AS1 NIM1K NINJ2 NINJ2-AS1 NINL NIP7 NIPA2 NIPAL1 NIPAL2 NIPAL3 NIPSNAP1 NIPSNAP2 NIPSNAP3A NISCH NIT1 NKAIN1 NKAP NKD2 NKG7
NKILA NKIRAS1 NKPD1 NKTR NKX6-3 NLGN1 NLGN2 NLK NLN NLRC3 NLRC4 NLRC5 NLRP1 NLRP13 NLRP2 NLRP3 NLRX1 NMD3 NME1 NME1-NME2 NME4 NME7 NMNAT1 NMRAL1 NMRK1
NMT2 NNMT NOB1 NOC2L NOC4L NOCT NOD1 NOG NOL11 NOL12 NOL3 NOL4L NOL6 NOL7 NOL8 NOL9 NOLC1 NOM1 NOMO3 NOP10 NOP14 NOP16 NOP2 NOP56 NOP9
NOPCHAP1 NORAD NOS1AP NOS3 NOSIP NOSTRIN NOTCH1 NOTCH4 NOVA1 NOX1 NOXA1 NPAS1 NPAT NPBWR1 NPC1 NPC1L1 NPC2 NPHP1 NPHP3 NPHP3-ACAD11 NPIPB2 NPL NPLOC4 NPM1P39 NPM2
NPM3 NPPA-AS1 NPRL2 NPRL3 NPTN NPTX2 NPTXR NPY1R NQO1 NQO1-DT NQO2 NR0B2 NR1D1 NR1D2 NR1H2 NR1H3 NR2C2 NR2C2AP NR2F1 NR2F1-AS1 NR3C1 NR4A1 NR4A2 NR5A1 NR5A2
NR6A1 NRARP NRAS NRAV NRBF2 NRBP1 NRCAM NRDC NRDE2 NREP NRF1 NRG2 NRG4 NRL NRM NRP1 NRP2 NRSN2 NRSN2-AS1 NRXN2 NSD2 NSDHL NSFL1C NSMAF NSMCE1
NSMCE1-DT NSMCE2 NSMF NSRP1P1 NSUN2 NSUN4 NSUN5 NSUN6 NT5C2 NT5C3A NT5DC2 NT5DC3 NT5DC4 NTAN1 NTHL1 NTMT1 NTNG2 NTPCR NTRK3 NUBP2 NUCB1 NUCB1-AS1 NUCB2 NUCKS1 NUCLEOLIN
NUDC NUDCD1 NUDCD3 NUDT1 NUDT14 NUDT15 NUDT16 NUDT16-DT NUDT16L1 NUDT19 NUDT21 NUDT3 NUDT5 NUDT6 NUDT7 NUDT9 NUF2 NUFIP1 NUFIP2 NUMA1 NUMBL NUP107 NUP133 NUP153 NUP155
NUP160 NUP188 NUP214 NUP35 NUP37 NUP42 NUP43 NUP50 NUP50-DT NUP54 NUP58 NUP62CL NUP88 NUP93 NUP98 NUSAP1 NUTF2 NUTM1 NVL NXN NXPH3 NXT1 NXT2 OARD1 OAZ1
OAZ2 OAZ3 OBSCN OBSCN-AS1 OBSL1 OCEL1 OCIAD1 OCIAD2 OCLN OCSTAMP ODAD1 ODAD3 ODAD4 ODC1 ODF2 ODR4 OFD1 OGA OGFOD1 OGFOD2 OGFR OGFR-AS1 OGG1 OGT OIP5
OLFM2 OLMALINC OMA1 ONECUT3 OPA1 OPA3 OPHN1 OPRL1 OPTN OR10AA1P OR2Q1P OR2W4P OR4K17 OR4N5 OR51A6P OR7A11P OR7D4 OR7E110P OR7G1 ORC1 ORC3 ORC4 ORM2 ORMDL2 ORMDL3
OS9 OSBP OSBP2 OSBPL10 OSBPL1A OSBPL3 OSBPL5 OSBPL8 OSCAR OSER1 OSER1-DT OSGEP OSGIN1 OSGIN2 OSM OST4 OSTM1 OTUD3 OTUD4 OTUD5 OTUD6B OTUD6B-AS1 OTULIN OTULIN-DT OTX1
OVCA2 OVOL1-AS1 OXA1L OXA1L-DT OXER1 OXNAD1 OXR1 OXSM OXSR1 P2RX1 P2RX6 P2RX7 P2RY14 P2RY2 P2RY6 P2RY8 P4HA1 P4HA2 P4HA3 P4HB P4HTM PA2G4 PAAF1 PABIR1 PABIR3
PABPC1 PABPN1 PACC1 PACRG-AS2 PACS1 PACS2 PACSIN1 PACSIN2 PADI1 PADI4 PAF1 PAFAH1B1 PAFAH1B3 PAFAH2 PAG1 PAGR1 PAICS PAIP2 PAK1 PAK2 PAK4 PALB2 PALD1 PALM3 PALS1
PALS2 PAM16 PAN2 PAN3 PANK1-AS1 PANK2 PANK3 PANK4 PAOX PAPOLG PAPSS1 PAPSS2 PAQR3 PAQR4 PAQR5 PARAIL PARD6A PARGP1 PARK7 PARL PARN PARP10 PARP11 PARP2 PARP3
PARP6 PARP8 PARPBP PARVB PARVG PASD1 PASK PATL1 PATL1-DT PATL2 PATZ1 PAWRP1 PAX6 PAX8-AS1 PAXBP1 PAXBP1-AS1 PAXIP1 PAXIP1-DT PBX1 PBX1-AS1 PBX2 PBXIP1 PC PCAT7 PCBD2
PCBP1-AS1 PCBP2 PCBP3 PCBP4 PCCB PCDH1 PCDH12 PCDH9 PCDHGC3 PCED1B PCED1B-AS1 PCGF1 PCGF3-AS1 PCGF5 PCGF6 PCID2 PCIF1 PCK1 PCK2 PCLAF PCM1 PCMTD1 PCMTD2 PCNA PCNP
PCNT PCNX2 PCNX3 PCNX4 PCNX4-DT PCOLCE PCSK4 PCSK5 PCSK7 PCYOX1 PCYOX1L PDAP1 PDCD10 PDCD11 PDCD2 PDCD2L PDCD4 PDCD6 PDCD6IP PDE2A PDE4A PDE4C PDE4D PDE4D-AS1 PDE6D
PDE7A PDE8A PDGFA PDGFC PDGFRB PDHA1 PDIA3 PDIA4 PDIA5 PDIA6 PDIK1L PDK1 PDK2 PDK3 PDLIM2 PDLIM7 PDP1 PDP2 PDRG1 PDS5A PDSS2 PDXDC1 PDXK PDXP PDXP-DT
PDZK1 PDZPH1P PEAK1 PEAK3 PEF1 PELATON PELI3 PELP1 PEMT PEPD PER1 PER2 PERP PES1 PET100 PEX1 PEX10 PEX11B PEX14 PEX19 PEX26 PEX3 PEX39 PEX5 PEX6
PEX7 PFAS PFDN1 PFDN2 PFDN4 PFDN5 PFDN6 PFKFB4 PFKM PFN1 PGAM1 PGAM5 PGAP2 PGBD2 PGBD4 PGC PGD PGGT1B PGLS PGLS-DT PGM1 PGM2 PGM2L1 PGM3 PGP
PGPEP1 PGRMC2 PHACTR4 PHAF1 PHB1 PHB2 PHC1 PHC2 PHC3 PHF1 PHF11 PHF12 PHF13 PHF14 PHF19 PHF2 PHF20 PHF20L1 PHF21A PHF23 PHF3 PHF5A PHF7 PHF8 PHGR1
PHIP PHKA2 PHKB PHKG2 PHLDA1 PHLDA3 PHLDB1 PHLPP1 PHOSPHO1 PHOSPHO2 PHPT1 PHRF1 PHTF2 PHYHD1 PHYHIP PI16 PI4K2A PI4K2B PI4KA PIAS1 PIAS3 PIBF1 PICALM PICK1 PIDD1
PIERCE2 PIEZO1 PIEZO2 PIF1 PIGA PIGC PIGF PIGG PIGH PIGK PIGL PIGM PIGN PIGP PIGQ PIGS PIGU PIGV PIH1D1 PIK3AP1 PIK3C2B PIK3C3 PIK3CA PIK3CA-DT PIK3CD-AS1
PIK3CG PIK3IP1 PIK3R1 PIK3R3 PIK3R5 PIK3R5-DT PIKFYVE PIM1 PIM3 PIMREG PIN1 PIN1-DT PIN4 PINK1 PINX1 PIP4K2A PIP4K2B PIP4P1 PIP5K1A PIPOX PIR PISD PITHD1 PITPNA-AS1 PITPNB
PITPNC1 PITPNM1 PITRM1 PITX1 PIWIL4 PJA2 PJVK PKD1 PKD1L2 PKD2L2 PKDCC PKIA PKIB PKIG PKLR PKM PKMYT1 PKN1 PKN2 PKNOX1 PKP4 PLA2G12A PLA2G15 PLA2G1B PLA2G2C
PLA2G4D PLA2G6 PLAA PLAAT3 PLAAT5 PLAC8 PLAG1 PLAGL1 PLAGL2 PLAT PLAU PLAUR PLB1 PLBD2 PLCB2 PLCD1 PLCD3 PLCXD1 PLCXD2 PLCZ1 PLD1 PLD3 PLD6 PLEC PLEK
PLEKHA1 PLEKHA4 PLEKHA7 PLEKHA8 PLEKHB2 PLEKHF2 PLEKHG2 PLEKHG5 PLEKHG6 PLEKHH2 PLEKHH3 PLEKHJ1 PLEKHM1 PLEKHO2 PLK3 PLK4 PLOD3 PLP2 PLPBP PLPP3 PLPP6 PLPPR2 PLS1 PLSCR1 PLSCR2
PLTP PLVAP PLXDC1 PLXNA3 PLXNB1 PLXNB2 PLXNC1 PLXND1 PMEL PMEPA1 PMF1 PMF1-BGLAP PML PMM1 PMS2P3 PMS2P4 PMVK PNCK PNKD PNMA1 PNMA8B PNMT PNN PNPLA6 PNPLA8
PNPO PNPT1 PNRC1 PNRC1-DT PNRC2 POC1A POC5 POFUT1 POFUT2 POFUT3 POFUT4 POGLUT1 POGLUT3 POGZ POLA1 POLA2 POLD1 POLD2 POLD3 POLD4 POLDIP3 POLE3 POLE4 POLG POLG-DT
POLG2 POLH POLI POLK POLL POLM POLN POLR1A POLR1B POLR1C POLR1E POLR1F POLR1H POLR1HASP POLR2B POLR2E POLR2F-AS1 POLR2H POLR2I POLR2K POLR2L POLR2M POLR3A POLR3B POLR3C
POLR3E POLR3F POLR3G POLR3GL POLR3H POLRMT POLRMTP1 POM121 POM121C POMGNT2 POMP POMT2 PON2 POP1 POP4 POP7 POR POTEM POU2F1 POU3F1 POU3F2 POU4F1 POU6F1 PPA1 PPAN
PPAN-P2RY11 PPARD PPARG PPARGC1A PPARGC1B PPAT PPBP PPCDC PPCS PPFIA1 PPFIA3 PPFIBP2 PPHLN1 PPIA PPIB PPIG PPIH PPIL2 PPIL3 PPIL4 PPIL6 PPIP5K2 PPM1A PPM1B PPM1E
PPM1F PPM1G PPM1H PPM1K PPM1K-DT PPM1L PPM1M PPM1N PPME1 PPOX PPP1CA PPP1CB PPP1CC PPP1R10 PPP1R11 PPP1R12A PPP1R12B PPP1R12C PPP1R13B PPP1R14B PPP1R14B-AS1 PPP1R15A PPP1R15B PPP1R16B PPP1R18
PPP1R2 PPP1R21 PPP1R27 PPP1R35 PPP1R37 PPP1R3B PPP1R3D PPP1R3E PPP1R3F PPP1R7 PPP1R9B PPP2CA PPP2CB PPP2R1A PPP2R2A PPP2R2D PPP2R5A PPP2R5B PPP2R5CP PPP2R5D PPP2R5E PPP3CA PPP3CB PPP3CB-AS1 PPP4R1
PPP4R3A PPP4R3B PPP4R3B-DT PPP4R4 PPP5C PPP5D1P PPP6C PPP6R1 PPP6R3 PPRC1 PPT1 PPT2 PPT2-EGFL8 PPTC7 PPWD1 PQBP1 PRADC1 PRAF2 PRAG1 PRAM1 PRAME PRAME-AS PRAMEF31P PRANCR PRC1
PRCC PRCD PRCP PRDM1 PRDM10 PRDM10-DT PRDM2 PRDM4 PRDX1 PRDX2 PRDX4 PRDX6 PREB PRELID1 PRELID3A PRELID3B PREPL PRG3 PRH1 PRH1-PRR4 PRICKLE1 PRIM1 PRIM2 PRIMPOL PRKAB1
PRKAB2 PRKACA PRKAG1 PRKAG2 PRKAR1A PRKCB PRKCE PRKCH PRKCI PRKCSH PRKCZ PRKD1 PRKD2 PRKDC PRKRA PRMT1 PRMT2 PRMT2IP PRMT3 PRMT5 PRMT5-DT PRMT7 PRMT9 PRNP PRNT
PROCA1 PROSER2-AS1 PROSER3 PROZ PRPF18 PRPF19 PRPF3 PRPF31 PRPF38A PRPF38B PRPF39 PRPF39-DT PRPF40A PRPF40B PRPF6 PRPF8 PRPS1 PRPSAP1 PRPSAP2 PRR11 PRR14 PRR14L PRR15 PRR20A PRR20C
PRR3 PRR4 PRR5 PRR5-ARHGAP8 PRR5L PRR9 PRRC2A PRRC2C PRRT1 PRRT3 PRRT3-AS1 PRRX1 PRSS16 PRSS2 PRSS57 PRTFDC1 PRUNE1 PRX PRXL2A PRXL2B PSAP PSAT1 PSD PSD3 PSD4
PSEN1 PSEN2 PSENEN PSG1 PSIP1 PSKH2 PSMA1 PSMA2 PSMA3-AS1 PSMA5 PSMA6 PSMA7 PSMB1 PSMB10 PSMB3 PSMB7 PSMB9 PSMC1 PSMC1P1 PSMC2 PSMC3IP PSMC4 PSMC5 PSMD10 PSMD12
PSMD2 PSMD3 PSMD4 PSMD5 PSMD6 PSMD8 PSMD9 PSME2 PSME3 PSMF1 PSMG1 PSORS1C1 PSPC1 PSPH PSRC1 PSTK PSTPIP1 PTAR1 PTBP1 PTBP3 PTCD1 PTCD2 PTCD3 PTCH1 PTCRA
PTDSS1 PTDSS2 PTEN PTGER2 PTGER4 PTGES3 PTGES3L PTGES3L-AARSD1 PTGFRN PTGR2 PTGS2 PTH2R PTK2 PTK2B PTK6 PTK7 PTMA PTMS PTOV1 PTOV1-AS1 PTP4A2 PTPA PTPDC1 PTPN12 PTPN18
PTPN2 PTPN22 PTPN23 PTPN23-DT PTPN4 PTPN5 PTPN6 PTPN7 PTPRA PTPRE PTPRH PTPRN PTRH1 PTRH2 PTTG1IP PTX3 PUDPP3 PUF60 PUM1 PUM2 PUM3 PURA PURB PURG PUS3
PUS7 PUS7L PUSL1 PWP1 PWWP2A PWWP3A PXN PXYLP1 PYCARD-AS1 PYCR2 PYCR3 PYGM PYGO2 PYM1 PYROXD2 PYURF QARS1 QPCTL QRFP QRICH1 QSER1 QSOX1 QSOX2 QTRT2 R3HCC1
R3HCC1L R3HDM1 R3HDM2 R3HDM2-DT RAB10 RAB11A RAB11B RAB11B-AS1 RAB11FIP1 RAB12 RAB14 RAB18 RAB1A RAB1B RAB20 RAB24 RAB28 RAB29 RAB2A RAB2B RAB30 RAB30-DT RAB31 RAB32 RAB33B
RAB33B-AS1 RAB35 RAB35-AS1 RAB37 RAB39A RAB3A RAB3C RAB3D RAB3GAP2 RAB3IL1 RAB3IP RAB3IP-DT RAB40B RAB40C RAB44 RAB4B RAB5A RAB5B RAB5C RAB5IF RAB6A RAB6B RAB8A RAB8B RABAC1
RABEP1 RABEP2 RABGAP1 RABGAP1L RABGAP1L-DT RABGEF1 RABGGTA RABGGTB RABIF RABL2A RABL3 RABL6 RAC1 RAC2 RAC3 RACK1 RAD1 RAD18 RAD21 RAD23A RAD23B RAD50 RAD51 RAD51-AS1 RAD51AP1
